TEX15 (Homo sapiens): relations recorded in curated interaction databases

TEX15 interacts with ATF6B (IntAct/BioGRID) [PMID 26186194, 28514442, 33961781]; COLQ (IntAct/BioGRID) [PMID 28514442, 33961781]; GOLGA2 (IntAct/BioGRID) [PMID 30021884]; H2BC9 (IntAct/BioGRID) [PMID 30021884]; LY6G5B (BioGRID) [PMID 33961781]; LY6G5C (BioGRID) [PMID 33961781]; NPM1 (BioGRID) [PMID 23402259]; PRKN (BioGRID) [PMID 35256949]; PTBP3 (IntAct) [PMID 22575643]; RARA (BioGRID) [PMID 23402259]; RPL19 (IntAct/BioGRID) [PMID 30021884]; SCGB2A2 (BioGRID) [PMID 33961781]; SERPINC1 (IntAct/BioGRID) [PMID 26186194, 28514442, 33961781]; SPOCK2 (BioGRID) [PMID 33961781]; TRGV3 (BioGRID) [PMID 33961781]; USP7 (BioGRID) [PMID 36243803].